hsa-miR-4798-5p
Homo sapiens, Harmonizome dataset TargetScan Predicted Nonconserved microRNA Targets

Link: http://www.targetscan.org/cgi-bin/targetscan/vert_70/targetscan.cgi?mirg=hsa-miR-4798-5p
Set type: microRNA
Association: target gene-microRNA associations predicted using nonconserved miRNA seed sequences
Measurement: association by computational motif search

Genes (41):
BAGE3 BAGE2 NEFL RBBP9 ZFX SLC4A5 BFAR CAPN7 NUP98 BAGE4 BAGE5 GABPA NRP2 MOSMO UBE2V1 PEDS1-UBE2V1 RUFY3 CEP126 NKX2-8 RRP36 PTPN9 SMC1A MIB1 NSDHL RIMS1
ESCO2 FREM1 OLFM1 ESRRA ZNF652 SET TCP10L PARP8 SNX25 EPB41L5 DTL KIF1C CBX7 TMBIM1 SH3KBP1 FMN2
